Organism: Macaca mulatta
Source: Gene Ontology annotations
Aspect: cellular component
Evidence codes: IBA biological aspect of ancestor

Genes annotated directly (2):
- PRPS1 (phosphoribosyl pyrophosphate synthetase 1): part of, IBA
- PRPS1L1 (phosphoribosyl pyrophosphate synthetase 1 like 1): part of, IBA

GO term: ribose phosphate diphosphokinase complex
A protein complex having ribose phosphate diphosphokinase activity.
Identifier: GO:0002189
Synonyms: phosphoribosylpyrophosphate synthetase complex; PRPP synthetase complex
Parent terms: is a transferase complex, transferring phosphorus-containing groups
